DMRTB1 (Homo sapiens): relations recorded in curated interaction databases

DMRTB1 interacts with ALG13 (BioGRID) [PMID 34133714]; ANKHD1 (BioGRID) [PMID 34133714]; BAG4 (BioGRID) [PMID 34133714]; BCAS2 (BioGRID) [PMID 34133714]; C1orf94 (IntAct/BioGRID) [PMID 21516116]; CCND3 (BioGRID) [PMID 30217970]; CDKN2D (BioGRID) [PMID 30217970]; CPEB2 (BioGRID) [PMID 34133714]; CPSF7 (BioGRID) [PMID 34133714]; CSN3 (IntAct) [PMID 31515488]; CTBP1 (IntAct/BioGRID) [PMID 25416956, 26871637, 30217970, 33961781, 34133714]; CTBP2 (IntAct/BioGRID) [PMID 25416956, 26871637]; EWSR1 (BioGRID/HPRD) [PMID 16189514]; EXOSC1 (BioGRID) [PMID 30217970, 34133714]; EXOSC5 (BioGRID) [PMID 30217970, 34133714]; EXOSC7 (BioGRID) [PMID 34133714]; EYA2 (BioGRID/HPRD) [PMID 16189514]; FXR2 (BioGRID) [PMID 30217970]; HNRNPUL1 (BioGRID) [PMID 21516116]; IL16 (BioGRID/HPRD) [PMID 16189514, 19060904]; INCA1 (IntAct/BioGRID) [PMID 32296183]; IQGAP3 (BioGRID) [PMID 33961781]; KAT5 (BioGRID) [PMID 34133714]; KIF21B (BioGRID) [PMID 34133714]; KLHL15 (IntAct/BioGRID) [PMID 28514442, 33961781].
DMRTB1 interacts with KRT81 (BioGRID) [PMID 34133714]; KRTAP19-5 (IntAct/BioGRID) [PMID 32296183]; KRTAP19-6 (IntAct/BioGRID) [PMID 32296183]; KRTAP21-2 (IntAct/BioGRID) [PMID 32296183]; KRTAP8-1 (IntAct/BioGRID) [PMID 32296183]; LARP4B (BioGRID) [PMID 34133714]; LENG8 (IntAct/BioGRID) [PMID 19060904]; MAZ (BioGRID) [PMID 34133714]; MBNL1 (BioGRID) [PMID 34133714]; MRPL44 (BioGRID) [PMID 34133714]; MSI2 (BioGRID) [PMID 34133714]; MTPAP (BioGRID) [PMID 34133714]; NCKIPSD (BioGRID/HPRD) [PMID 16189514]; NEDD9 (IntAct/BioGRID) [PMID 21516116]; NIF3L1 (IntAct/BioGRID) [PMID 16189514, 19060904]; NIP7 (BioGRID) [PMID 34133714]; NXF1 (BioGRID) [PMID 34133714]; PARD6G (BioGRID) [PMID 30217970]; PATL1 (BioGRID) [PMID 34133714]; PEF1 (IntAct/BioGRID) [PMID 21516116]; PGRMC2 (HPRD) [PMID 16189514]; PKP2 (BioGRID) [PMID 30217970, 34133714]; PPIL3 (BioGRID) [PMID 34133714]; PRMT2 (BioGRID/HPRD) [PMID 16189514]; PRPF39 (BioGRID) [PMID 34133714].
DMRTB1 interacts with PRPF6 (BioGRID) [PMID 34133714]; PRR3 (BioGRID) [PMID 34133714]; PRRC2B (BioGRID) [PMID 34133714]; QKI (BioGRID) [PMID 30217970, 34133714]; RAMAC (IntAct/BioGRID) [PMID 32296183]; RBFOX1 (IntAct/BioGRID/HPRD) [PMID 16713569]; RBFOX2 (BioGRID/HPRD) [PMID 16189514, 30217970, 34133714]; RBM14 (BioGRID) [PMID 30217970]; RBM22 (BioGRID) [PMID 34133714]; RBM42 (BioGRID) [PMID 34133714]; RBM7 (BioGRID) [PMID 34133714]; RBPMS (BioGRID) [PMID 30217970, 34133714]; RPA2 (BioGRID) [PMID 30217970]; RPS28 (BioGRID) [PMID 34133714]; SECISBP2 (BioGRID) [PMID 34133714]; SF1 (BioGRID) [PMID 34133714]; SF3B4 (BioGRID) [PMID 34133714]; SFPQ (BioGRID) [PMID 34133714]; SH3RF1 (BioGRID) [PMID 32296183]; SLAIN1 (BioGRID) [PMID 30217970, 34133714]; SLIRP (BioGRID) [PMID 34133714]; SNRPA (BioGRID) [PMID 34133714]; SNRPB (BioGRID) [PMID 34133714]; SNRPC (BioGRID) [PMID 34133714]; SNRPN (BioGRID) [PMID 34133714].
DMRTB1 interacts with SNW1 (BioGRID) [PMID 34133714]; SORBS3 (BioGRID/HPRD) [PMID 16189514]; SRSF2 (BioGRID) [PMID 34133714]; TENT5A (BioGRID) [PMID 32296183]; TEX10 (BioGRID) [PMID 34133714]; TLE5 (IntAct/BioGRID) [PMID 32296183]; TNRC6A (BioGRID) [PMID 34133714]; TOX (IntAct/BioGRID) [PMID 32296183]; TRIM11 (IntAct/BioGRID) [PMID 28514442, 33961781]; TRNAU1AP (BioGRID) [PMID 34133714]; TSG101 (BioGRID) [PMID 30217970]; TXNL4A (BioGRID) [PMID 34133714]; UBL5 (BioGRID) [PMID 34133714]; UNKL (BioGRID) [PMID 34133714]; VASP (IntAct/BioGRID/HPRD) [PMID 16189514, 19060904]; WBP4 (BioGRID) [PMID 34133714]; YES1 (IntAct) [PMID 35044719]; YTHDF1 (BioGRID) [PMID 34133714]; YTHDF3 (BioGRID) [PMID 34133714]; ZC3H10 (BioGRID) [PMID 34133714]; ZMAT5 (BioGRID) [PMID 34133714].